tRNA gene clustering
Saccharomyces cerevisiae S288C, Gene Ontology annotations

The process in which tRNA genes, which are not linearly connected on the chromosome, are transported in three dimensions to, and maintained together in, the nucleolus. This clustered positioning leads to transcriptional silencing of nearby RNA polymerase II promoters (termed tRNA gene mediated (tgm) silencing) in S. cerevisiae.

Identifier: GO:0070058
Parent terms: is a chromosome organization
Aspect: biological process
Evidence codes: IMP mutant phenotype

Genes annotated directly (7):
- BRN1 (condensin subunit BRN1): involved in, IMP PMID:18708579
- ECO1 (Eco1p): involved in, IMP PMID:19948494
- SCC2 (cohesin-loading factor complex subunit SCC2): involved in, IMP PMID:19948494
- SMC2 (condensin subunit SMC2): involved in, IMP PMID:18708579
- SMC4 (condensin subunit SMC4): involved in, IMP PMID:18708579
- YCG1 (condensin subunit YCG1): involved in, IMP PMID:18708579
- YCS4 (condensin subunit YCS4): involved in, IMP PMID:18708579
